microRNA set: positive regulation of phosphoprotein phosphatase activity
Species: Homo sapiens
Database: miEAA, miRPathDB GO Biological process mature

microRNAs (2):
hsa-miR-196b-5p, hsa-miR-3659
